Paired homeobox transcription factors (PRDH)
Drosophila melanogaster, FlyBase gene groups

Identifier: FBgg0000740
Parent terms: subgroup of Paired transcription factors (PRDTF); subgroup of Homeobox transcription factors (HBTF)

Members (7):
- ey (eyeless)
- eyg (eyegone)
- gsb (gooseberry)
- gsb-n (gooseberry-neuro)
- prd (paired)
- toe (twin of eyg)
- toy (twin of eyeless)
